GO term: negative regulation of SNARE complex assembly
Species: Macaca mulatta
Database: Gene Ontology annotations
Description: Any process that decreases the frequency, rate or extent of assembly of the SNARE complex. The SNARE complex is a protein complex involved in membrane fusion; a stable ternary complex consisting of a four-helix bundle, usually formed from one R-SNARE and three Q-SNAREs with an ionic layer sandwiched between hydrophobic layers.
Identifier: GO:0035544
Parent terms: is a negative regulation of protein-containing complex assembly; is a negative regulation of vesicle fusion; is a regulation of SNARE complex assembly
Regulates: negatively regulates SNARE complex assembly
Aspect: biological process
Evidence codes: IEA electronic annotation

Genes annotated directly (2):
- ANKRD27 (ankyrin repeat domain 27): involved in, IEA
- PRRT2 (proline rich transmembrane protein 2): involved in, IEA
